# decreased susceptibility to neuronal excitotoxicity

Organism: Mus musculus (genes given as human orthologs)
Source: Harmonizome dataset MPO Gene-Phenotype Associations
Set type: phenotype
Association: gene-phenotype associations from phenotyping studies of knockout mice
Measurement: association by various assays depending on phenotype

less than normal amount of neuronal cell death following exposure to a neurotoxic compound, such as kainate-induced neuronal cell death mediated via a glutamate excitotoxic process (Mammalian Phenotype Ontology, MP_0008236)

Genes (32):
AIFM1 BAG6 CASP12 CASP6 CCL13 DFFA FAF1 GPR37 GRIN1 GRM2 JUN MAOB MAPK10 MAPK8IP1 MUTYH NOS1 PARP1 PLA2G4A PLG PPP1R9B PTGS2 RASD1 SLC6A3 SNCA SNCG
SPP1 SRR STAT1 SURF1 TNFRSF1A TNFRSF1B TRPC5

Link: http://www.informatics.jax.org/searches/Phat.cgi?id=MP:0008236
